# manual

Organism: Homo sapiens
Source: Harmonizome dataset GeneRIF Biological Term Annotations
Set type: biological term
Association: gene-biological term associations from literature-supported statements describing functions of genes
Measurement: association by literature curation

Genes (8):
ADRB2, AKT1, HTR1A, MKI67, MTOR, RECK, TNFRSF11A, TNFSF11
